GO term: regulation of presynaptic membrane potential
Species: Sus scrofa
Database: Gene Ontology annotations
Description: Any process that modulates the potential difference across a presynaptic membrane.
Identifier: GO:0099505
Synonyms: regulation of pre-synaptic membrane potential
Parent terms: is a regulation of membrane potential
Aspect: biological process
Evidence codes: IEA electronic annotation

Genes annotated directly: involved in, IEA (15):
- GABRA5 (gamma-aminobutyric acid type A receptor subunit alpha5)
- GABRB1 (gamma-aminobutyric acid type A receptor subunit beta1)
- GABRR1 (gamma-aminobutyric acid type A receptor subunit rho1)
- GLRA1 (glycine receptor alpha 1)
- GRIA4 (glutamate ionotropic receptor AMPA type subunit 4)
- GRIK2 (glutamate ionotropic receptor kainate type subunit 2)
- GRIK3 (glutamate ionotropic receptor kainate type subunit 3)
- GRIK5 (glutamate ionotropic receptor kainate type subunit 5)
- GRIN2B (glutamate ionotropic receptor NMDA type subunit 2B)
- GRIN3B (glutamate ionotropic receptor NMDA type subunit 3B)
- HTR3A (5-hydroxytryptamine receptor 3A)
- KCNA4 (potassium voltage-gated channel subfamily A member 4)
- KCNJ11 (potassium inwardly rectifying channel subfamily J member 11)
- KCNJ8 (potassium inwardly rectifying channel subfamily J member 8)
- KCNJ9 (potassium inwardly rectifying channel subfamily J member 9)
